Centruroides limpidus: curated Gene Ontology annotations
Source: UniProt-GOA
Evidence codes: EXP inferred from experiment; IDA direct assay; ISS sequence or structural similarity

extracellular region (cellular component, GO:0005576)
- Q86QV0 (Potassium channel toxin gamma-KTx 1.5): located in, EXP PMID:12459475
- P0DL70 (Potassium channel toxin alpha-KTx 2.18): located in, EXP PMID:27889600
- Q6GU94 (Defensin-1): located in, EXP PMID:15197474
- Q86QU9 (Potassium channel toxin gamma-KTx 4.1): located in, EXP PMID:12459475
- C0HK69 (Beta-toxin Cl13): located in, IDA PMID:27871874
- Q86QU8 (Potassium channel toxin gamma-KTx 4.6): located in, ISS
- P45667 (Toxin Cll1): located in, EXP PMID:7727365
- P45630 (Potassium channel toxin alpha-KTx 2.7): located in, EXP PMID:7998956
- P45629 (Potassium channel toxin alpha-KTx 2.3): located in, EXP PMID:27889600; located in, EXP PMID:7998956
- P59898 (Beta-toxin Cll2): located in, EXP PMID:8653586
- P0DL69 (Orphan peptide CllNtx): located in, EXP PMID:27889600
- Q86QU7 (Potassium channel toxin gamma-KTx 4.7): located in, ISS

sodium channel inhibitor activity (molecular function, GO:0019871)
- C0HK69: enables, IDA PMID:27871874
